Organism: Canis lupus familiaris
Source: Gene Ontology annotations
Aspect: biological process
Evidence codes: IEA electronic annotation

Genes annotated directly (1):
- NPR2 (natriuretic peptide receptor 2): involved in, IEA

GO term: activation of meiosis involved in egg activation
Any process that starts the inactive process of meiosis in an egg after the egg has been fertilized or physiologically activated. Eggs generally arrest in meiosis and complete the process after activation.
Identifier: GO:0060466
Synonyms: resumption of meiosis involved in egg activation
Parent terms: is a activation of meiosis; part of egg activation
